Organism: Homo sapiens
Source: miEAA, miRTarBase mature

microRNAs (102):
- hsa-miR-6842-3p
- hsa-miR-3147
- hsa-miR-3180-5p
- hsa-miR-4425
- hsa-miR-19a-3p
- hsa-miR-335-5p
- hsa-miR-4276
- hsa-miR-519c-3p
- hsa-miR-519e-3p
- hsa-let-7i-5p
- hsa-miR-651-3p
- hsa-miR-4430
- hsa-let-7d-5p
- hsa-miR-4498
- hsa-let-7g-5p
- hsa-miR-6829-5p
- hsa-miR-3652
- hsa-miR-3620-5p
- hsa-let-7f-5p
- hsa-miR-4505
- hsa-miR-4780
- hsa-miR-4267
- hsa-let-7e-5p
- hsa-miR-4691-5p
- hsa-let-7a-5p
- hsa-miR-519b-3p
- hsa-miR-4492
- hsa-miR-6773-5p
- hsa-miR-518a-5p
- hsa-miR-4656
- hsa-miR-4697-3p
- hsa-miR-301a-3p
- hsa-miR-202-3p
- hsa-miR-5586-5p
- hsa-miR-488-3p
- hsa-miR-762
- hsa-let-7b-5p
- hsa-miR-4295
- hsa-miR-6851-3p
- hsa-miR-4675
- hsa-miR-454-3p
- hsa-let-7c-5p
- hsa-miR-302c-3p
- hsa-miR-4741
- hsa-miR-3127-3p
- hsa-miR-6792-3p
- hsa-miR-4799-5p
- hsa-miR-152-3p
- hsa-miR-3666
- hsa-miR-4747-3p
- hsa-miR-6830-5p
- hsa-miR-6124
- hsa-miR-5787
- hsa-miR-1203
- hsa-miR-6720-5p
- hsa-miR-5001-5p
- hsa-miR-525-5p
- hsa-miR-4265
- hsa-miR-6734-3p
- hsa-miR-7976
- hsa-miR-6724-5p
- hsa-miR-6512-3p
- hsa-miR-33b-3p
- hsa-miR-6849-3p
- hsa-miR-148a-3p
- hsa-miR-766-3p
- hsa-miR-4511
- hsa-miR-4500
- hsa-miR-605-5p
- hsa-miR-339-5p
- hsa-miR-4296
- hsa-miR-6756-3p
- hsa-miR-519a-3p
- hsa-miR-4263
- hsa-miR-130a-3p
- hsa-miR-4322
- hsa-miR-4458
- hsa-miR-148b-3p
- hsa-miR-515-3p
- hsa-miR-3133
- hsa-miR-146b-3p
- hsa-miR-6775-3p
- hsa-miR-296-5p
- hsa-miR-19b-3p
- hsa-miR-520a-5p
- hsa-miR-576-5p
- hsa-miR-520f-3p
- hsa-miR-527
- hsa-miR-1291
- hsa-miR-520g-3p
- hsa-miR-130b-3p
- hsa-miR-98-5p
- hsa-miR-29b-1-5p
- hsa-miR-301b-3p
- hsa-miR-4312
- hsa-miR-4744
- hsa-miR-223-3p
- hsa-miR-4509
- hsa-miR-520h
- hsa-miR-3194-5p
- hsa-miR-1587
- hsa-miR-4795-5p

microRNA set: SLC12A7
